Organism: Mus musculus
Source: miEAA, miRTarBase mature

microRNAs (15):
- mmu-miR-1195
- mmu-miR-181a-5p
- mmu-miR-185-5p
- mmu-miR-1a-3p
- mmu-miR-206-3p
- mmu-miR-24-3p
- mmu-miR-3089-5p
- mmu-miR-30e-5p
- mmu-miR-3473a
- mmu-miR-466a-3p
- mmu-miR-466d-5p
- mmu-miR-466i-5p
- mmu-miR-466k
- mmu-miR-466l-5p
- mmu-miR-882

microRNA set: Nfat5
